microRNA set: ECT2
Species: Homo sapiens
Database: miEAA, NPInter precursor

microRNAs (1):
- hsa-mir-30c-1
